DPF3
Homo sapiens, Enrichr library BioPlex 2017

Set type: proteins that physically interact with the named protein or belong to its complex
Resource: http://bioplex.hms.harvard.edu/

Genes (24):
ACTL6A, ACTL6B, AGMAT, ARID1A, ARID1B, ARID2, BCL7A, BCL7B, BCL7C, BRD7, DCX, NEUROD1, PBRM1, SMARCA2, SMARCA4, SMARCB1, SMARCC1, SMARCC2, SMARCD1, SMARCD2, SMARCD3, SMARCE1, SS18, SS18L1
